# BATF2 (basic leucine zipper ATF-like transcription factor 2)

Organism: Homo sapiens
Source: ChEA3 tissue library, other lower GI
Content: genes co-expressed with the factor in samples of this tissue

Co-expressed genes (300):
NR1H3, SNX8, TMEM176A, MAPK3, PARP3, EHD1, HACL2, IFI30, RAB5C, SERPINB6, FCGRT, NDUFS2, GPSM3, KCNAB2, RASGRP2, APOL3, TMEM176B, KLHDC8B, LGALS3BP, EGLN2, MAN2B1, IL32, UBE2L6, ST6GALNAC4, TRIM21,
AAMP, MGAT3, C11orf24, FBLIM1, ARRB2, DOK4, HPS1, MLF2, PRKCZ, ADGRE5, ALDOC, PDK2, CRAT, TBC1D13, ELOVL3, RXRA, HADH, CLEC3B, RPS6KA4, PHETA1, PGAM1, ACY1, REEP6, SAT2, MDH2,
HPCAL1, BMP4, AVPI1, PDLIM1, GLMP, IDH3B, FUOM, BAX, AGPAT1, ASS1, PSMF1, VSIR, CDIP1, TMEM250, ZNF784, TSPAN4, ORMDL3, TNFRSF1A, PPP2R5D, PDLIM2, GRHPR, TMEM37, TOMM40L, TAX1BP3, EEFSEC,
DELE1, TNFRSF14, B4GAT1, NAB2, TIPE2, APBB1, HLA-DPB1, FMOD, TMEM204, RARA, RPL8, ECSIT, POLDIP3, NUCB1, GUCD1, AP2M1, MRPL10, NIPSNAP1, S100A3, KLHDC3, RNF114, PDXP, TMEM120A, MYBBP1A, QARS,
HSD3B7, ABHD8, ACAA2, ATP6V0D1, B4GALT3, GPBAR1, ACOT7, PGD, BCAR1, SLC15A3, POLR2C, NBL1, CDKN1C, RAD23A, STARD3, CALM3, ACSF2, ANXA6, AAR2, PLCD1, MED15, S100A6, IGFBP6, SESN2, RPL24P4,
ZFAND2B, UBB, LGALS3, JADE2, PLPP4, PBXIP1, PTP4A3, SHISA5, MYD88, DMAC2, APOC1, EEF1B2, SLC38A5, HAAO, C2, CIB2, BAK1, OXER1, TRAF7, C1QA, KCNK4, ABHD4, UBL4A, MUL1, CHCHD3,
ITPKA, VTN, HSPB2-C11orf52, GSTK1, MPP1, NINJ1, CIB4, ATP5F1B, ACP5, NAGA, CD68, PMP22, GLOD4, MYL5, CARD9, MICOS10-NBL1, TSC22D4, MAPKAPK3, HLA-DRB1, SFXN3, EEIG1, SELENBP1, SIDT2, RHOG, PARP10,
SRC, SLC25A20, RP11-343C2.11, CDC42EP2, ACO2, STAR, CYP11A1, SLC29A3, AP1S1, ACADS, ELANE, ATP5MC3, EFHD2, GALK1, CSK, CD8B, CLIC1, GPR153, KCNIP3, ASIP, CCDC71, IL10RB, TEAD3, PPP1R12C, SHMT2,
C4B, NDUFV1, CES1, RPS27, MRPS34, IGBP1, LSP1, CCDC9, TMEM198, LOC102724560, PRDX2, FERMT1, ITPKC, MID1IP1, TMEM54, THRA, H1-0, PRXL2B, MYO18A, CSNK1G2, PPIF, ARHGAP45, TOE1, GSTM4, AP5Z1,
MSC, SEC13, RNF5, ARPC4, PIM1, ETFA, PCK2, DCTN2, HCG4P5, SERPINF2, PEPD, TMBIM1, LFNG, VILL, NECTIN2, TMEM25, ETV7, PLIN3, SMIM3, SOAT2, SLC25A6, NOP53, NFKBIL1, MICAL1, IRAK1,
CDC42EP1, CCDC106, DGKZ, MAST3, BRMS1, DNASE1L1, TGFB1I1, SMOX, TTC38, SELPLG, CD4, SLC25A5, RCN3, SLC27A3, RGS16, OAZ1, UNC13D, KLK8, APEH, LY6E, PLEKHJ1, SELENOM, HLA-C, INTS15, GRK2,
FAM3A, SLC7A6OS, TPRN, ABHD14B, ARAF, GRINA, EIF4EBP1, METRNL, CLIP2, AC006538.4, COLEC11, F12, SRPX, BCL3, RTN2, HEBP1, OXA1L, ARHGEF18, PDLIM7, EIF3H, AC018755.16, PXDC1, AIP, IP6K1, C1QC
